# arterial system

Organism: Homo sapiens
Source: Harmonizome dataset TISSUES Text-mining Tissue Protein Expression Evidence Scores
Set type: tissue
Association: protein-tissue associations from automated text-mining of biomedical literature
Measurement: association by text-mining

The arterial system is the higher-pressure portion of the circulatory system. (BRENDA Tissue and Enzyme Source Ontology, BTO_0004690)

Genes (83):
TINAGL1 TOE1 DCP1A F5 PITX1 TSGA10 ACTA2 POPDC1 ACE PLAT AKAP5 GJA4 HABP2 ERAS MTHFR PROS1 GJA5 GPR148 SERPINC1 TAC1 WAC HEXA ICAM2 FZD2 ALB
SHF HOXA3 DHCR24 GJA1 DCPS LATS2 NOTCH1 FBLN1 UNK PLG MGP FLNB ICAM3 THBD PRB3 LRBA SNRNP70 LARGE1 F2 CA8 TFPI TMTC1 GHRHR MPV17 CRP
IMMT AFF2 GCG IFT122 REN PDGFA HSD17B1P1 GPANK1 PDXK LOX NOS3 OSTC FGF1 CPB2 SELP VIP PTH IARS1 CALCA CTCF AVP GATA6 GLI2 TRPC7 EFNB2
ELP1 INS TH HAS1 KMT2A NPPA SMARCA2 ITGA2
